USP21
Homo sapiens, miEAA, NPInter mature

microRNAs (6):
hsa-miR-744-3p, hsa-miR-129-5p, hsa-miR-328-3p, hsa-miR-193b-3p, hsa-miR-331-3p, hsa-miR-27b-3p
